Organism: Mus musculus
Source: miEAA, miRTarBase mature

microRNAs (46):
mmu-miR-466b-3p, mmu-miR-295-3p, mmu-miR-3110-5p, mmu-miR-290a-5p, mmu-miR-3071-5p, mmu-miR-1b-5p, mmu-miR-466f-3p, mmu-miR-3473c, mmu-miR-466e-3p, mmu-miR-1896, mmu-miR-511-5p, mmu-miR-3072-3p, mmu-miR-362-3p, mmu-miR-669m-3p, mmu-miR-466o-3p, mmu-miR-467g, mmu-miR-291a-3p, mmu-miR-302a-3p, mmu-miR-302d-3p, mmu-miR-5125, mmu-miR-466d-3p, mmu-miR-466m-3p, mmu-miR-129-5p, mmu-miR-150-5p, mmu-miR-466c-3p,
mmu-miR-466i-3p, mmu-miR-466p-3p, mmu-miR-292a-5p, mmu-miR-129-2-3p, mmu-miR-467f, mmu-miR-3064-5p, mmu-miR-302b-3p, mmu-miR-1894-5p, mmu-miR-425-5p, mmu-miR-297b-3p, mmu-miR-669f-3p, mmu-miR-329-3p, mmu-miR-294-3p, mmu-miR-434-3p, mmu-miR-466n-3p, mmu-miR-105, mmu-miR-1955-3p, mmu-miR-5127, mmu-miR-3085-3p, mmu-miR-466a-3p, mmu-miR-129-1-3p

microRNA set: Chic1
